Ponatinib Inhibition of BCR-ABL
Rattus norvegicus, PathWhiz, Enrichment Map gene sets

Identifier: PW032598
Note: members projected from human orthologs

Genes (17):
- Bcl2l1 (Bcl2-like 1)
- Tp53 (tumor protein p53)
- Myc (MYC proto-oncogene, bHLH transcription factor)
- Mdm2 (MDM2 proto-oncogene)
- Cdkn1b (cyclin-dependent kinase inhibitor 1B)
- Sos1 (SOS Ras/Rac guanine nucleotide exchange factor 1)
- Crkl (CRK like proto-oncogene, adaptor protein)
- Skp2 (S-phase kinase associated protein 2)
- Cbl (Cbl proto-oncogene)
- Grb2 (growth factor receptor bound protein 2)
- Mtor (mechanistic target of rapamycin kinase)
- Jak2 (Janus kinase 2)
- Gab2 (GRB2-associated binding protein 2)
- Pik3r1 (phosphoinositide-3-kinase regulatory subunit 1)
- Crk (CRK proto-oncogene, adaptor protein)
- Stat5a (signal transducer and activator of transcription 5A)
- Bad (BCL2-associated agonist of cell death)
